familial retinoblastoma
Mus musculus, Alliance of Genome Resources disease annotations

Identifier: DOID:4648
Synonyms: familial retinoblastomas; hereditary retinoblastoma; hereditary retinoblastomas
Parent terms: is a retinoblastoma
Evidence codes: IEA electronic annotation

Associated genes (1):
- Rb1 (RB transcriptional corepressor 1): implicated via orthology, IEA based on RB1 (Hsa)
